# AGCAAAA

Organism: Homo sapiens
Source: miEAA, miRBase Seed family mature

microRNAs (1):
- hsa-miR-548p
